Disease: Vitiligo
Species: Homo sapiens
Database: DisGeNET, all sources
UMLS: C0042900
Class: Disease or Syndrome

Score 0.3 or more (17):
CASP7, TNF, FOXP1, BACH2, IKZF4, NFE2L2, MC1R, CCR6, IL1A, CD80, CD44, PIK3R1, SLA, SH2B3, TOB2, IFIH1, CLNK

Score 0.1 to 0.3 (97):
TYR, NLRP1, PTPN22, HLA-A, HLA-DRB1, HLA-DQA1, GZMB, HLA-B, SMOC2, FAS, RNASET2, RPGRIP1L, FOXD3, BTNL2, ZMIZ1, ACP5, APOE, RERE, CAT, CBFA2T3, CYP21A2, FANCA, FLI1, GTF2H4, HLA-DRB9,
IL2RA, IL10, IRF3, IRF4, FADS1, LPP, NEU1, NOTCH4, PLCB3, PLCG2, POU5F1, PPP3CA, PTPRC, RAB5C, RNF5, ATXN2, SLC1A2, STAT4, TEF, TG, TNXB, UBE2E2, TRIM26, CXCR4, DDX39B,
TNFRSF11A, HERC2, PPT2, FADS2, FARP2, HCG9, AGPAT1, NEK6, TRIM31, CEP43, IL1RAPL1, RALY, POGZ, DSTYK, UBASH3A, CPVL, CCHCR1, DEF8, SLC29A3, PPP4R3B, DCLRE1C, PARP12, ATAT1, SLC44A4, EGFL8,
BCL2L12, ARID5B, TRIM15, C1QTNF6, PPARGC1B, MUCL3, TICAM1, HCG22, SFTA2, LINC00243, DDR1-DT, MIR4435-2HG, MICC, SPMIP7, ATP6V1G2-DDX39B, PPT2-EGFL8, LINC01149, TSBP1-AS1, RERE-AS1, LINC02356, LINC02570, LINC02571

Score below 0.1, mostly text-mined (281):
ACE, IL17A, GABPA, IFNG, TYRP1, VDR, HT, DCT, IL1B, CTLA4, MLANA, GSTM1, IL2, IL6, PMEL, FOXP3, DDR1, GSTT1, ICAM1, MTHFR, TAP1, TBP, TRBV20OR9-2, HPGDS, IL22,
VAMAS6, AHR, APEX1, BRAF, CCR5, CSF2, GSTP1, HLA-C, HMGB1, HSPA4, LTA, MITF, MT-CO2, PDCD1, POMC, PSMB8, PSMB9, PTGS2, CD274, MYG1, ABO, ACHE, AQP3, CDH1, COMT,
DEFB1, EDN1, CXCR3, GSTM2, HLA-DOA, HLA-DQB1, HLA-DRB4, HLA-G, HMOX1, TNC, IFNA1, IFNA13, IL1RN, IL4, CXCL10, JAK1, KIT, MBL2, MSRA, NFE2, NOS2, VIT, S100B, CCL5, SOAT1,
SOD1, SOD2, SOX10, TP53, IL24, DKK1, PRDX5, IL20, CXCL16, TXNDC5, HAVCR2, TSLP, LRR1, SLCO6A1, NUDT10, AIS1, GSTK1, RTL1, MIR196A2, MIR211, ABR, PARP1, ADRB2, ALB, ALOX12,
ALOX15, AIRE, KLK3, FASLG, ASIP, BCHE, BCL2, CXCR5, C4BPA, CALR, CANX, CBR1, CD4, CD40, CD69, CDX2, CP, CRH, CRHR1, CRK, MAPK14, CTNNB1, DDX6, DECR1, ATN1,
ELN, ERCC1, ESR1, FGF2, FGFR2, FOXO3, FLNB, G6PD, GATA3, GCH1, GLI1, MCHR1, GPX1, NRG1, HLA-DPB1, HLA-DQA2, HLA-DRB3, HLA-E, HLA-F, HSPA1A, HSPA1B, IDDM8, IFNAR1, IFNB1, IGF1,
IL2RB, CXCL8, IL15, IDO1, ITGAE, KLRC1, LMNA, SH2D1A, MAOB, MBD1, MDM2, KITLG, CIITA, MIF, TRPM1, MPO, MTRR, NAIP, NPY, CCN3, OPRM1, SLC67A1, PAH, PDGFRB, PGD,
PIK3CA, PIK3CB, PIK3CD, PIK3CG, PPARD, PPARG, PPBP, MAPK1, MAP2K7, PRL, PRNP, PRSS1, PSMB10, QDPR, RANBP2, ROS1, RPS6KB1, S100A1, SAFB, CCL20, CXCL11, CXCL12, SLC18A2, SOD3, SP1,
PRDX2, TGFB1, TGFBR2, TH, TLR2, TLR3, TLR4, TRAF2, TRP-AGG2-5, TRPC1, TRPM2, SUMO1, NR1H2, VEGFA, XBP1, XRCC1, AIMP2, USO1, PDLIM7, GRAP2, GDF15, PRDX6, ABCB6, NR1H3, NXF1,
AHSA1, SH2B2, CXCR6, TSBP1, MMRN1, MSRB2, MYCBP2, SIRT3, SEC14L2, QPCT, RNF19A, POLDIP2, IL17B, C1GALT1C1, IL19, STRN3, RMDN1, LINC00328, ISYNA1, IL23A, CDK5RAP1, MBD3, IL20RA, IL20RB, NLE1,
RMDN3, SYBU, CCDC88A, IL26, NLN, KIDINS220, ZNF410, CARD14, FBXO11, OPN4, IL17F, NLRP3, IL22RA2, CALR3, RBM45, RMDN2, IFNLR1, LGI3, PYDC1, IFNL3, PGP, IFNE, LINC01193, SLC16A12, MIR155,
MIR25, MIR577, MIR766, MIR3940, LINC02210-CRHR1, MTCO2P12
